Compounds and their targets, DrugCentral
Organism: Staphylococcus aureus (strain MRSA252)

triclosan: Enoyl-[acyl-carrier-protein] reductase [NADPH] FabI (fabI; pIC50 7.15; enzyme)
